dolichyl-phosphate-mannose-protein mannosyltransferase Pmt4p homodimer complex
Saccharomyces cerevisiae S288C, Gene Ontology annotations

A protein dimer complex that possesses dolichyl-phosphate-mannose-protein mannosyltransferase activity and, in S. cerevisiae, is composed of Pmt4p.

Identifier: GO:0097586
Synonyms: dolichyl-phosphate-mannose-protein mannosyltransferase Pmt4p dimer; dolichyl-phosphate-mannose-protein mannosyltransferase Pmt4p-Pmt4p dimer complex
Parent terms: is a dolichyl-phosphate-mannose-protein mannosyltransferase complex
Aspect: cellular component
Evidence codes: IPI physical interaction

Genes annotated directly (1):
- PMT4 (dolichyl-phosphate-mannose-protein mannosyltransferase): part of, IPI PMID:12551906; IPI with PMT4 PMID:12551906
